Organism: Homo sapiens
Source: Harmonizome dataset HMDB Metabolites of Enzymes
Set type: metabolite
Association: protein-metabolite associations by manual literature curation
Measurement: association by literature curation

Genes (34):
LIPC APOA4 MGLL LIPG LIPF PNPLA3 CPT1A APOE CPT1B PLB1 P4HB MOGAT2 LIPA MOGAT1 APOB CEL APOC3 PNLIPRP1 CETP MTTP DGAT1 PNPLA4 PNLIP DGAT2 APOA1
MOGAT3 LPL CD36 APOA5 PNLIPRP2 LIPE CES1 SLC27A1 CPT2

Set: TG(18:4(6Z,9Z,12Z,15Z)/20:4(5Z,8Z,11Z,14Z)/22:5(7Z,10Z,13Z,16Z,19Z))
Link: http://www.hmdb.ca/metabolites/HMDB55474
